Relations of Saccharomyces cerevisiae MKS1 in curated interaction databases, through Pathway Commons

MKS1 interacts with ADH1 (IntAct) [PMID 16429126]; ART5 (IntAct) [PMID 17559233]; ATG13 (IntAct) [PMID 17559233]; CCR4 (BioGRID) [PMID 29158339]; CDC25 (IntAct) [PMID 17559233]; CDH1 (IntAct) [PMID 17559233]; HLR1 (IntAct) [PMID 17559233]; LRE1 (IntAct) [PMID 17559233]; LSP1 (IntAct) [PMID 17559233]; MAF1 (IntAct) [PMID 17559233]; MCM10 (IntAct) [PMID 17559233]; MCM2 (IntAct) [PMID 16429126]; MHP1 (IntAct) [PMID 17559233]; NAB2 (BioGRID) [PMID 19840948]; NPR1 (IntAct) [PMID 17559233]; PEF1 (IntAct) [PMID 17559233]; PTK1 (IntAct) [PMID 17559233]; PTK2 (IntAct) [PMID 17559233]; RAI1 (IntAct) [PMID 17559233]; RBL2 (IntAct) [PMID 17559233]; RCN2 (IntAct) [PMID 17559233]; ROD1 (IntAct) [PMID 17559233]; RPL10 (IntAct) [PMID 16429126]; RPL27A (IntAct) [PMID 16429126]; RPL36A (IntAct) [PMID 16429126].
MKS1 interacts with RPS17B (IntAct) [PMID 16429126]; RPS3 (IntAct) [PMID 17559233]; SAP1 (IntAct) [PMID 17559233]; SLX4 (IntAct) [PMID 17559233]; SND1 (IntAct) [PMID 17559233]; SNT1 (IntAct) [PMID 17559233]; SSA1 (IntAct) [PMID 17559233, 19536198]; SSA2 (IntAct) [PMID 16429126, 17559233]; SYT1 (IntAct) [PMID 17559233]; TIF1 (IntAct) [PMID 16429126]; TOP2 (IntAct) [PMID 16429126]; TPS2 (IntAct/BioGRID) [PMID 11805826, 16429126]; UTP6 (IntAct) [PMID 17559233]; XBP1 (IntAct) [PMID 17559233].